# Gemin8

Organism: Mus musculus
Source: miEAA, miRTarBase mature

microRNAs (11):
- mmu-miR-3064-5p
- mmu-miR-1896
- mmu-miR-3085-3p
- mmu-miR-590-3p
- mmu-miR-129-2-3p
- mmu-miR-1981-5p
- mmu-miR-325-3p
- mmu-miR-1971
- mmu-miR-3110-5p
- mmu-miR-5125
- mmu-miR-129-1-3p
